Organism: Homo sapiens
Source: ChEA3 tissue library, cervix
Content: genes co-expressed with the factor in samples of this tissue

Co-expressed genes (300):
AC079907.1, OR7E5P, OR8X1P, PPBPP1, RP1-276J11.3, RP11-453N3.7, RP11-757O6.7, RP11-962G15.2, RP11-98H4.1, RP4-562D20.2, SNX3P1Y, YPEL5P3, ZNF114P1, RP11-490D19.11, OR13C4, AL031601.4, RPL21P38, DPPA4, MTHFD2P1, RP11-472F19.1, AC004062.2, AC005255.6, BMP15, KRTAP9-9, OR2AJ1,
OR2M1P, OR4D10, OR52S1P, OR52Z1, OR5AS1, OR6Y1, REG1CP, RP11-1081L13.5, RP11-432M8.20, RP11-736K12.1, RP11-74D3.2, RPL7AP72, RP11-688D15.2, IGLV10-67, AC112220.2, AC135999.2, CRYGEP, CTD-2020P22.1, CYP2C61P, EEF1A1P37, FAM166AP5, FGFR3P1, FTH1P14, GPN3P1, HAUS1P3,
HNRNPDLP1, IGLC4, KRTAP10-9, KRTAP27-1, LARP7P1, LCE3B, LCE6A, LRRC30, MAGEA13P, MAGEB4, MED28P5, MTND6P13, NIP7P1, OR10G7, OR10J8P, OR14A16, OR2AI1P, OR4A15, OR4A43P, OR4A9P, OR4C2P, OR4E2, OR51A3P, OR51G1, OR56A3,
OR5BN2P, OR6C66P, OR6K2, OR6K3, OR6K5P, OR6R1P, OR6U2P, PRAMEF9, PRSS58, RAC1P8, RP1-52J10.9, RP11-102D18.1, RP11-1082I11.2, RP11-109E12.4, RP11-111A24.1, RP11-134C1.1, RP11-163O19.1, RP11-169E6.3, RP11-219H23.2, RP11-279O22.1, RP11-347H15.1, RP11-357E16.1, RP11-366M4.8, RP11-432M8.21, RP11-448N11.1,
RP11-476I15.6, RP11-552J9.6, RP11-56P9.4, RP11-598D12.1, RP11-632K21.7, RP11-701P16.3, RP11-713P14.1, RP11-715G15.2, RP4-552O12.1, RP5-1136G13.1, SLC20A1P3, STARP1, TRIM60P16, USP17L12, USP17L19, WARS2P1, ABHD17AP9, AGGF1P4, AL050303.12, AP006288.1, BNIP3P6, CH17-184J24.5, CH17-60O17.4, EI24P1, ELL2P4,
FAM218BP, FTLP16, GSTA12P, GZMOP, HNRNPDP2, JCHAINP1, IGLVIV-53, IL25, KIR3DL1, KRTAP10-11, KRTAP8-1, MARK2P10, MRPL57P6, MS4A13, MTCO3P41, MTND4LP31, MTND4P18, NANOGP3, OR4A5, OR4A50P, OR4C13, OR4K5, OR4R2P, OR51N1P, OR52E1,
OR5AK3P, OR5D17P, OR5I1, OR5M13P, OR9K2, RARRES2P3, RARRES2P7, RP1-21P18.1, RP1-57E3.1, RP11-104C4.2, RP11-167P23.2, RP11-179G8.1, RP11-192B18.1, RP11-21C4.5, RP11-272M24.2, RP11-313I2.6, RP11-321E2.11, RP11-323K10.1, RP11-368M16.8, RP11-390F10.3, RP11-408E1.1, RP11-40H19.1, RP11-497J7.1, RP11-541H12.1, RP11-560L11.1,
RP11-569H17.1, RP11-56P9.6, RP11-56P9.8, RP11-707M1.9, RP11-93B21.1, RP11-97F8.1, RP13-147D17.1, RP3-437C15.2, RP4-801G22.2, RP5-926E3.1, RP6-60B16.1, RPEP5, RPS14P7, TRAV8-7, TRIM51CP, UBA52P9, UBE2V1P11, VN1R33P, VN1R68P, KRTAP12-4, PYY3, RP1-202I21.3, AARS1P1, ABC12-47043100G14.2, ABC9-43961700F1.1,
ABCB10P1, ABHD17AP8, AC002127.2, AC004386.3, AC004866.1, AC005042.1, AC005176.3, AC005357.1, AC005626.3, AC006070.12, AC006133.3, AC006133.7, AC006328.1, AC006335.10, AC006335.6, AC006366.3, AC006390.4, AC006445.1, AC006499.9, AC006987.5, AC006989.2, AC007115.3, AC007274.2, AC007274.5, AC007322.1,
AC007322.3, AC007322.5, AC007322.7, AC007742.3, AC007967.3, AC007967.4, AC008173.1, AC008622.1, AC008641.1, AC008746.10, AC008984.5, AC009121.1, AC009161.1, AC009237.13, LINC03052, AC009237.4, AC009237.5, AC009237.6, AC009491.1, AC009491.2, AC009494.3, AC009892.2, AC009892.5, AC009892.9, AC009947.2,
AC009965.1, AC010086.5, AC010141.1, AC010141.4, AC010141.6, AC010141.8, AC010153.3, AC010518.2, AC010518.3, AC010655.1, AC010731.6, AC011233.2, AC011380.1, AC011998.2, AC012005.2, AC012075.1, AC012363.1, AC013269.5, AC013442.1, AC016694.2, AC016734.1, AC016907.2, AC016991.1, AC017019.1, AC018880.2,
AC018892.8, AC018902.1, AC019185.3, AC022210.1, AC023128.2, AC023274.4, AC023274.6, AC024361.1, AC026449.1, AC037482.2, AC053503.2, AC055866.1, AC062016.1, AC063956.1, AC063956.2, AC068135.1, AC068287.1, AC069499.1, AC073130.2, AC078899.4, AC079767.3, AC083939.1, AC084121.14, AC087499.8, AC087651.1

Transcription factor: ZNF268 (zinc finger protein 268)
